Organism: Homo sapiens
Source: Gene Ontology annotations
Aspect: biological process
Evidence codes: IDA direct assay; IEA electronic annotation; IMP mutant phenotype; ISS sequence or structural similarity

Genes annotated directly (10):
- CD40 (CD40 molecule): involved in, IDA PMID:15708970; IMP PMID:21410936; IDA PMID:31331973; IDA PMID:8910514; 1 more
- CD40LG (CD40 ligand): involved in, IDA PMID:1280226; IMP PMID:31331973
- ITGA5 (integrin subunit alpha 5): involved in, IDA PMID:31331973
- ITGB1 (integrin subunit beta 1): involved in, IDA PMID:31331973
- RNF31 (ring finger protein 31): involved in, ISS; IEA
- TNIP2 (TNFAIP3 interacting protein 2): involved in, ISS; IEA
- TRAF2 (TNF receptor associated factor 2): involved in, IDA PMID:15708970
- TRAF3IP2 (TRAF3 interacting protein 2): involved in, IEA
- TRAF5 (TNF receptor associated factor 5): involved in, IDA PMID:15708970
- TRAF6 (TNF receptor associated factor 6): involved in, IDA PMID:8910514

GO term: CD40 signaling pathway
The series of molecular signals initiated by the binding of the cell surface receptor CD40 to one of its physiological ligands, and ending with the regulation of a downstream cellular process, e.g. transcription.
Identifier: GO:0023035
Synonyms: CD40 signalling pathway
Parent terms: is a cell surface receptor signaling pathway
